# PMC3728357-pone.0070096.s008.xlsx-Sheet1-Table S7 Upregulated Overlapping Differentially Expressed Genes Induced By SRC-2 shRNA And cAMP FC 1 3 Q-Value 0 SRC

Organism: Homo sapiens
Source: Enrichr library Rummagene kinases
Set type: gene sets mined from supplementary tables of open-access papers
Resource: https://rummagene.com/

Genes (52):
ADM, BCAS1, CD55, CEACAM1, CEACAM5, CEACAM6, CEACAM7, CREB3L2, CTSL, CTSV, CXCR4, DAB2, DIPK2A, ELAPOR1, FXYD4, GCA, GDPD3, HACL1, IGFBP2, MICA, MICB, MSLN, MSMO1, MTARC1, MXD1,
NUCB2, OPN3, PAM, PCP4, PIGA, PMP22, PSG1, PSG3, PSG4, PSG6, PSG7, PSG8, PSG9, RET, RNASET2, RND3, SEMA3C, SLC16A3, SPDEF, SPTSSA, TENT5A, TENT5C, TESC, TFF3, TFPI,
TMED3, VGF

Study: PMC3728357
